# Wnt signaling pathway (GO:0016055)

Organism: Caenorhabditis elegans
Source: WormEnrichr library GO Biological Process GeneRIF
Set type: genes linked to the term through PubMed papers that mention both

Genes (29):
pry-1, dsh-2, lin-22, lon-2, lin-18, pop-1, mig-5, vang-1, lin-5, sys-1, rig-3, mom-5, frk-1, egl-20, let-99, arr-1, mab-5, dsh-1, sdn-1, plr-1, apr-1, lin-17, glp-1, lin-44, mom-2,
cam-1, unc-6, enu-3.1, mig-1
